pas complex
Homo sapiens, Harmonizome dataset GO Cellular Component Annotations 2015

A class III phosphatidylinositol 3-kinase complex that contains a phosphatidylinositol-3-phosphate 5-kinase subunit (Fab1p in yeast; PIKfyve in mammals), a kinase activator, and a phosphatase, and may also contain additional proteins; it is involved in regulating the synthesis and turnover of phosphatidylinositol 3,5-bisphosphate. In mammals the complex is composed of PIKFYVE, FIG4 and VAC14. In yeast it is composed of Atg18p, Fig4p, Fab1p, Vac14p and Vac7p. (Gene Ontology, GO_0070772)

Link: http://amigo.geneontology.org/amigo/term/GO:0070772
Set type: cellular component

Genes (1):
VAC14
